Rapidly progressive glomerulonephritis
Homo sapiens, Enrichr library DisGeNET

Set type: genes associated with a disease
Resource: https://www.disgenet.org

Genes (14):
BCAM, CFP, COL4A3, EGF, EGFR, FCGR2B, FCGR2C, HBEGF, ICAM1, MPO, RPS19, VCAM1, VHL, WG
